# MP:0000761 thin diaphragm muscle

Organism: Mus musculus
Source: Enrichr library MGI Mammalian Phenotype 2017
Set type: genes associated with a phenotype

Genes (24):
Ecel1, Chat, Snap25, Musk, Chrng, Dock1, Slit3, Six1, Des, Adam19, Barx2, Nrg1, Stac3, Lox, Mnx1, Ilf3, Pax7, Fgfrl1, Pax3, Cacna1s, Met, Lmnb1, Dnase2a, Tnnt3
